distal arthrogryposis type 1A
Xenopus tropicalis, Alliance of Genome Resources disease annotations

A distal arthrogryposis type 1 that has material basis in heterozygous mutation in the TPM2 gene on chromosome 9p13.3.

Identifier: DOID:0111597
Synonyms: DA1A
Parent terms: is a autosomal dominant disease; is a distal arthrogryposis type 1
Evidence codes: IEA electronic annotation

Associated genes (2):
- tpm2 (tropomyosin 2): implicated via orthology, IEA based on TPM2 (Hsa)
- myl11 (myosin light chain 11): implicated via orthology, IEA based on mylpfa (Dre)
